Organism: Homo sapiens
Source: singleCellBase
Tissue: Breast

Markers, PMID 29961579 (2):
- LILRA4 (leukocyte immunoglobulin like receptor A4)
- IL3RA (interleukin 3 receptor subunit alpha)

Cell type: Plasmacytoid dentritic cells, Breast
Papers: Single-Cell Map of Diverse Immune Phenotypes in the Breast Tumor Microenvironment
